Disease: Skin sensitisation
Species: Homo sapiens
Database: DisGeNET, all sources
UMLS: C2939094
Class: Disease or Syndrome

Score below 0.1, mostly text-mined (34):
CD86, ICAM1, IL1B, CXCL8, DST, GABPA, IL1A, IL6, NFE2L2, ACTB, AGXT, C3AR1, CD59, CTSG, CX3CR1, CYP2B6, SARDH, ESR1, GLB1, GCLM, HMOX1, IGHE, IL18, KLKB1, MEA1,
NTS, SRL, TNF, TRPV1, NR1I2, CXCL14, DNAJB4, SLC17A5, SGSM3
